# Enchondroma

Organism: Homo sapiens
Source: Enrichr library DisGeNET
Set type: genes associated with a disease
Resource: https://www.disgenet.org

Genes (18):
- IHH (Indian hedgehog signaling molecule)
- NFATC2 (nuclear factor of activated T cells 2)
- COL2A1 (collagen type II alpha 1 chain)
- CCN4 (cellular communication network factor 4)
- MATN3 (matrilin 3)
- TP53 (tumor protein p53)
- CDKN2A (cyclin dependent kinase inhibitor 2A)
- PTH1R (parathyroid hormone 1 receptor)
- JUNB (JunB proto-oncogene, AP-1 transcription factor subunit)
- MYC (MYC proto-oncogene, bHLH transcription factor)
- MDM2 (MDM2 proto-oncogene)
- CDK4 (cyclin dependent kinase 4)
- PTHLH (parathyroid hormone like hormone)
- MMP13 (matrix metallopeptidase 13)
- MMP9 (matrix metallopeptidase 9)
- IDH1 (isocitrate dehydrogenase (NADP(+)) 1)
- PTPN11 (protein tyrosine phosphatase non-receptor type 11)
- IDH2 (isocitrate dehydrogenase (NADP(+)) 2)
